Organism: Rattus norvegicus
Source: Gene Ontology annotations
Aspect: cellular component
Evidence codes: IBA biological aspect of ancestor; IEA electronic annotation; ISO sequence orthology

Genes annotated directly (2):
- Capn2: part of, IEA; ISO
- Capns1: part of, IBA; ISO

GO term: calpain complex
A calcium-dependent protease complex that processes its substrate by limited proteolysis rather than degrading it. In some cases limited proteolysis is required for the activation of its substrate.
Identifier: GO:0110158
Parent terms: is a caspase complex; part of cytoplasm
